Calcium-activated potassium channel (KCN)
Therapeutic Target Database, successful target

Synonyms: Ca-activated K channel
Function: Forms a voltage-independent potassium channel that is activated by intracellular calcium. activation is followed by membrane hyperpolarization which promotes calcium influx. The channel is blocked by clotrimazole and charybdotoxin.

Drugs by highest clinical status
Approved: Chlorzoxazone (activator); Charybdotoxin (blocker)
Phase 2: ICA-17043 (inhibitor)
Investigative: 4-fluorophenyl-2,2-diphenylacetamide (inhibitor); N-methyl-2,2,2-triphenylacetamide (inhibitor); TRIPHENYLMETHANAMINE (inhibitor); N,N-dimethyl-2,2,2-triphenylacetamide (inhibitor); (2-fluorophenyl)-(4-fluorophenyl)phenylacetamide (inhibitor); 2,2,2-tris-(3-fluorophenyl)-acetamide (inhibitor); 2-fluorophenyl-2,2-diphenylacetamide (inhibitor); Bis(4-fluorophenyl)-2-fluorophenylacetamide (inhibitor); N-ethyl-2,2,2-triphenylacetamide (inhibitor); 5-tosyl-5H-dibenzo[b,d]azepin-7(6H)-one (inhibitor); Triphenylacetic acid methyl ester (inhibitor); 2,2,2-tris-(4-fluorophenyl)-acetamide (inhibitor); 2-(2-chlorophenyl)-2,2-diphenylethanamide (inhibitor); 2-(2,4-difluorophenyl)-2,2-diphenylacetamide (inhibitor); 2,2-bis-(3-fluorophenyl)-2-phenylacetamide (inhibitor); 2-trityl-4,5-dihydrooxazole (inhibitor); 2-(3,4-Difluorophenyl)-2,2-diphenylacetamide (inhibitor); 2,2-bis-(2-fluorophenyl)-2-phenylacetamide (inhibitor); 1-((2-chlorophenyl)diphenylmethyl)-1H-pyrazole (inhibitor); 4-(4-phenoxybutoxy)-7H-furo[3,2-g]chromen-7-one (inhibitor)
